Organism: Homo sapiens
Source: Harmonizome dataset TISSUES Text-mining Tissue Protein Expression Evidence Scores
Set type: tissue
Association: protein-tissue associations from automated text-mining of biomedical literature
Measurement: association by text-mining

Genes (434):
TRPV1, NGF, CALCA, TAC1, P2RX3, TRPA1, TRPM8, SCN10A, BDNF, NTF3, SEMA3A, GDNF, ATF3, GAL, NPS, ASIC3, SCN8A, SCN9A, P2RX2, KNG1, MAG, TRPV2, CNTF, BCS1L, NGFR,
SCN3A, KCNK18, GAP43, NPY, ASIC1, SCN11A, MRGPRX1, ARTN, TRPV4, CACNA1H, OPRM1, NTF4, NRP1, MRGPRD, CNTN2, TRPV3, SST, FOS, RTN4R, TACR1, NRTN, JUN, GALR2, ANK1, P2RX1,
KCNK4, DPYSL2, ATPSCKMT, CACNA1B, KCNK10, RUNX3, POU4F1, HCN1, GRIK1, MAP1B, TNF, KCNK9, NEFH, EIF2AK3, HCN4, KCNA2, NAV1, PVALB, KCNQ2, KCNA4, CALB1, RUNX1, NEFM, CNR1, NTM,
GALC, PLXNA1, TECR, NMNAT1, FN1, HCN2, PDYN, FSCN1, TH, CDK5, GALR1, NINJ1, NFASC, CASP3, IGF1, PIRT, GFAP, KCNA1, ADRA2C, ROBO2, NRG1, RTN4, AVIL, MBP, KCNC4,
ADCY2, HCN3, NRCAM, MTERF4, STOML1, AKT1, OPRL1, SEMA6A, CHAT, PNOC, SPRR1A, LINGO1, TNFRSF19, SSH1, NDUFB11, EPHB1, RET, CHRNA4, GABBR1, ASIC2, MAP2, IL6, VIP, CREB1, SCN4A,
NCAM1, CCR2, PMP22, GFRA3, PSPN, DRG2, SCN2A, ACHE, NTN1, BDKRB1, AMIGO3, PTGER4, PLXNA4, PSENEN, SLC17A6, ANK3, PTPRF, RGS19, SLC17A8, ISL1, EFNB1, DST, IL1B, GRP, MAPK3,
CDH2, TNFRSF1A, RGS3, ALLC, CALB2, FOXS1, DLL1, TNFRSF1B, SRGAP2, ACP3, IPCEF1, MAPK8, PENK, F2RL1, METRN, P2RX4, FGF2, PLXDC1, CCL2, CCK, SORBS3, GARS1, QRFP, FSTL5, NMNAT2,
ESR1, SEMA6D, NTRK2, DRGX, CAPNS1, PCDH9, PROK2, TET1, FKBP15, SOX10, GALNT9, PTGS2, RGS12, GFRA1, AKR1B1, PICK1, NINJ2, IVD, SYP, STMN2, P2RY2, DNAH8, JAG2, CCKBR, FGF13,
KCNS1, KIF4A, RBFOX3, BRD1, LTB4R, NTRK1, CALM3, CALM2, CALM1, HTRA1, KCNK7, QRFPR, KCTD13, CACNA1G, OMG, GPER1, NEDD4L, ACAN, PPP1R1C, KCTD10, GRIN2B, PTPRS, SRGAP3, PHF3, HTR3B,
ERBB3, DPYSL5, KTN1, CBS, ADCYAP1, MARCHF7, SYN1, SRC, CNTNAP1, BCL2L11, INA, FAAH, TPSG1, CUX2, CNTFR, VCAN, FXN, SCN7A, CRMP1, DOCK6, TNNC2, NRP2, SERPINI1, POU4F2, DNM2,
HTR5A, ENO2, TRPC3, EDA, NCAN, CRCP, LGALS1, PROKR1, SSH2, HTR3A, ANXA9, BAX, SNX9, NPTN, MSN, P2RY14, GRM5, PTPRZ1, HYCC1, GAD2, DEGS2, FARP2, LIMK1, SEMA3G, TACR2,
MYO5A, MOB4, SMPD2, MAP1A, CDH20, GRIA4, STRN4, CRIP2, SNN, SYT6, TRPC1, KCNK2, CNTN6, OSM, PTGIR, GRPR, RDX, PRKG1, NPPC, CAV2, GRIK3, PTN, SLC31A1, KCNJ5, INS,
MAPT, REG3A, SERPINF1, P2RX7, C7, SLC30A3, NAALADL1, PHF12, NTS, TNR, CDH12, SLC17A9, PTH2, TRPM3, SLC30A7, HRH1, GRM7, STX1B, KCNT1, NMNAT3, DPYSL3, SCARF1, SYT9, NEUROG1, OPRK1,
CACNA2D1, ZFTRAF1, CNP, UNC5C, TRPC4, NFATC4, LSAMP, KCNK12, SCN2B, PSAP, TNC, RAB11FIP1, SLC8B1, CRYGB, RGS9BP, NEFL, SEMA3C, KCNK13, ESR2, ATF2, STAP2, FXYD7, NUCKS1, AIF1, PJA1,
HEXB, CADM3, MRPL13, KCNJ12, GLS, SOD2, MPZ, NTRK3, ACAP1, ADRA2A, CAMK2G, KCNK6, MGAM, LETM1, ARRB2, STAT3, SCGN, SLC12A1, CDH9, MRGPRX2, NFAT5, CD44, DNTT, B3GNT1, LMTK2,
SNAP25, CCL13, B3GAT1, RAB6A, SDF4, NCS1, FYN, PLA2G1B, ANO1, CX3CR1, GPR135, DBH, HTR1A, KCNA6, CTSA, PCDH11Y, HIP1R, BDKRB2, GRIA1, CCT5, RLIM, FLRT3, SEMA6B, ERBB4, LMTK1,
GLS2, CAST, TGIF2, MTERF1, PCDH11X, MAPK1, HDAC10, SDC3, CNR2, DECR1, PROK1, SYT1, NCALD, KIF5B, SLC18A3, REM2, NFATC3, GRM2, MAPK9, AHSA1, POMC, JAK2, KCNJ4, GRK6, RGS17,
PTH2R, SLC17A7, KREMEN1, CLEC2B, CEND1, KIF2A, PXN, CXCL12, MAP4

Gene list: spinal ganglion
A ganglion on the dorsal root of each spinal nerve that is one of a series of ganglia lodging cell bodies of sensory neurons. (BRENDA Tissue and Enzyme Source Ontology, BTO_0001264)
